Phenotype: Corpus callosum atrophy
Species: Homo sapiens
Database: Human Phenotype Ontology gene annotations
Description: The presence of atrophy (wasting) of the corpus callosum.
Identifier: HP:0007371
Synonyms: Atrophic corpus callosum; Atrophy of the corpus callosum; Atrophy/Degeneration of the corpus callosum
Parent terms: is a Atrophy/Degeneration affecting the cerebrum; is a Cerebral white matter atrophy; is a Thin corpus callosum

Genes with this phenotype in their diseases (32):
- AIMP1 (aminoacyl tRNA synthetase complex interacting multifunctional protein 1): leukodystrophy, hypomyelinating, 3 (OMIM:260600)
- ALDH18A1 (aldehyde dehydrogenase 18 family member A1): autosomal recessive complex spastic paraplegia type 9B (OMIM:616586, 1/6); Autosomal dominant spastic paraplegia type 9A (ORPHA:447753, occasional); hereditary spastic paraplegia 9A (OMIM:601162, 1/16); 1 more
- ATP8A2 (ATPase phospholipid transporting 8A2): cerebellar ataxia, impaired intellectual development, and dysequilibrium syndrome 4 (OMIM:615268, 4/4)
- BCAP31 (B cell receptor associated protein 31): Severe motor and intellectual disabilities-sensorineural deafness-dystonia syndrome (ORPHA:369939, occasional)
- CACNA1E (calcium voltage-gated channel subunit alpha1 E): developmental and epileptic encephalopathy, 69 (OMIM:618285)
- CPSF3 (cleavage and polyadenylation specific factor 3): neurodevelopmental disorder with microcephaly, hypotonia, nystagmus, and seizures (OMIM:619876, 2/5)
- CSF1R (colony stimulating factor 1 receptor): leukoencephalopathy, diffuse hereditary, with spheroids 1 (OMIM:221820, 3/3)
- CST3 (cystatin C): autosomal dominant adult-onset leukodystrophy without amyloid angiopathy (OMIM:621214, 3/3)
- DNM1L (dynamin 1L): Autosomal dominant optic atrophy, classic form (ORPHA:98673, very rare)
- EIF2B4 (eukaryotic translation initiation factor 2B subunit delta): leukoencephalopathy with vanishing white matter 4 (OMIM:620314, 2/2)
- EMC1 (ER membrane protein complex subunit 1): cerebellar atrophy, visual impairment, and psychomotor retardation; (OMIM:616875, 6/6); Global developmental delay-visual anomalies-progressive cerebellar atrophy-truncal hypotonia syndrome (ORPHA:480898, very frequent)
- ESAM (endothelial cell adhesion molecule): neurodevelopmental disorder with intracranial hemorrhage, seizures, and spasticity (OMIM:620371, 1/1)
- FA2H (fatty acid 2-hydroxylase): Autosomal recessive spastic paraplegia type 35 (ORPHA:171629, frequent)
- GBA2 (glucosylceramidase beta 2): Autosomal recessive spastic paraplegia type 46 (ORPHA:320391, frequent)
- GFM2 (GTP dependent ribosome recycling factor mitochondrial GFM2): Combined oxidative phosphorylation defect type 39 (ORPHA:565624, occasional)
- HSD17B4 (hydroxysteroid 17-beta dehydrogenase 4): d-bifunctional protein deficiency (OMIM:261515)
- IRF2BPL (interferon regulatory factor 2 binding protein like): neurodevelopmental disorder with regression, abnormal movements, loss of speech, and seizures (OMIM:618088, 1/7)
- L2HGDH (L-2-hydroxyglutarate dehydrogenase): L-2-hydroxyglutaric aciduria (OMIM:236792)
- MAG (myelin associated glycoprotein): hereditary spastic paraplegia 75 (OMIM:616680)
- MAN2B1 (mannosidase alpha class 2B member 1): alpha-mannosidosis (OMIM:248500, 3/13)
- MDH2 (malate dehydrogenase 2): developmental and epileptic encephalopathy, 51 (OMIM:617339, 1/3)
- NDUFA8 (NADH:ubiquinone oxidoreductase subunit A8): mitochondrial complex I deficiency, nuclear type 37 (OMIM:619272, 1/1)
- NFU1 (NFU1 iron-sulfur cluster scaffold): hereditary spastic paraplegia 93 (OMIM:620938, 1/1)
- OPA1 (OPA1 mitochondrial dynamin like GTPase): Autosomal dominant optic atrophy, classic form (ORPHA:98673, very rare)
- PEX16 (peroxisomal biogenesis factor 16): peroxisome biogenesis disorder 8B (OMIM:614877, 2/4)
- POLR3K (RNA polymerase III subunit K): leukodystrophy, hypomyelinating, 21 (OMIM:619310, 2/2)
- PPIB (peptidylprolyl isomerase B): Autosomal dominant optic atrophy, classic form (ORPHA:98673, very rare)
- SLITRK2 (SLIT and NTRK like family member 2): intellectual developmental disorder, X-linked 111 (OMIM:301107, 1/6)
- SPOUT1 (SPOUT domain containing methyltransferase 1): neurodevelopmental disorder with poor growth, seizures, and brain abnormalities (OMIM:621154, 1/1)
- STUB1 (STIP1 homology and U-box containing protein 1): Autosomal recessive cerebellar ataxia due to STUB1 deficiency (ORPHA:412057, occasional)
- TTC5 (tetratricopeptide repeat domain 5): neurodevelopmental disorder with cerebral atrophy and variable facial dysmorphism (OMIM:619244, 7/8)
- VPS41 (VPS41 subunit of HOPS complex): spinocerebellar ataxia, autosomal recessive 29 (OMIM:619389, 1/8)
